# ZNF439 (zinc finger protein 439)

Organism: Homo sapiens
Source: ChEA3 tissue library, lung
Content: genes co-expressed with the factor in samples of this tissue

Co-expressed genes (300):
RP11-226E21.4, ZNF529, ZNF506, TCF23, ZNF83, AGO3, ZNF264, ZNF568, GSTM2, ZNF844, SLC22A20P, PPP5D1P, ZNF426, A1BG, ABCA9, KIF6, RP11-9J18.1, STRC, KIAA2012, MCF2L2, TSSC2, CRYBB2P1, FAM221A, SCIMP, AC004813.1,
ZNF788P, AC008072.1, GYG2P1, TRIM73, CCDC90B, ZNF493, ASPA, ZNF224, PDE6A, ZNF667, RPS6KA5, CA5B, ZNF8, PGBD2, ZNF429, ZNF37BP, SCART1, ZNF445, NIBAN3, CACNB4, ZNF814, ZNF726, ZNF813, HINFP, TBC1D32,
SFXN2, ZNF37A, RP11-526A4.1, KCNB1, ZNF793, IRAK1BP1, GALR1, C5AR2, NANOG, RP11-307A17.2, ZKSCAN3, AC008565.1, ALG11, SCAI, HAMP, ZNF826P, EYS, CATSPER2, INO80C, FGGY, LRRC57, SSBP2, RASGRP3, PEAK1, KIR3DX1,
TCAF2, C2orf81, ZNF225, WFDC1, ZNF519, TSLIG3C, NEGR1, C4BPB, OR4A14P, STK33, ACOT11, RGMA, KCNK6, ACSM2A, INPP5B, ZNF562, MS4A4E, CTD-2554C21.2, MPPED2, REDIC1, TTC7B, GTF2IP7, ZSCAN30, ZNF208, MYLK3,
XKR9, GADL1, MYT1L, FBXO24, WTIP, ZNF233, LRRTM4, CFAP69, AC024560.3, PPM1K, COL28A1, ZNF471, UNC80, UNC13C, ACSM2B, IQCF3, RP1-76C18.1, CCDC169, ZNF555, ZNF556, RP11-74M13.4, STARD8, CCDC30, RILPL2, RP11-402K9.1,
TTC34, ZNF626, GLIPR1L2, ZNF677, C8orf34, GHR, ZNF670-ZNF695, CLN5, AC073333.1, ODF2L, CTC-281F24.3, ZNF585A, FER1L5, RP11-47I22.4, APOL4, ACBD7, NXNL2, LINC02898, RP1-274L7.4, ZNF665, KLF8, HTRA4, GK5, EPPIN, HERC2P8,
PARP15, ZNF200, HLA-L, ZFPM2, SLCO1A2, HERC2P5, ABCC9, FBXO15, CCDC125, SLC4A8, ADAMTSL3, EFCAB3, RP5-1000K24.2, CYB5R5, PCDHA4, SPTLC3, SYNE3, SLC35E3, MTRFR, CHP2, CYP3A5, ZNF662, RP11-455G16.1, CECR7, ZC3H11D,
IGHVII-30-43, CCDC122, TECRL, XAF1, FAM47E, ZDHHC15, RP11-192H23.4, GNRHR2, ZNF620, GRAMD4P7, HTN1, DDHD1, KATNAL2, SHC4, FAM228B, ZNF773, NOS1, PGM5P2, FOXD4L5, ATP6V0A2, DNM1P46, RDH16, GSG1, RP11-536C10.3, GABRG3,
INTU, AL023806.1, SCD5, ABRAXAS1, SPATA6L, USP33, REV3L, MGAT4C, BBS5, DYNAP, PACRGL, LARGE1, MTO1, CYB5R4, ERVW-1, RP11-484L7.2, ZNF99, AP002962.1, CHRNA7, C4orf36, ASB3, NME7, HEMK1, FAM153B, TOGARAM2,
RP11-10O17.1, ANKRD20A3P, RP1L1, DUX4L26, LDHAL6CP, TCP10L3, SLC22A25, NKAP, RP11-153M7.3, SLC2A5, SULT1B1, DPY19L2P2, MROH7, TMEM212, CASP10, P2RX7, ZNF383, TMEM182, CYP46A1, ZNF829, CAPS2, TRIM22, CEP43, PLXDC1, ZNF280D,
STARD9, KCNC4, FGF13, SYCP1, MYO15A, GFOD2, BCO2, EFCAB6, CT476828.20, ZNF571, CFAP92, ANKLE1, C15orf40, TCTN1, SEC14L6, AC009060.1, SERPINA10, ZNF674, CLK4, FBXL20, PXMP4, GPR82, HTN3, ATP10B, ORC4,
PRDM5, DNAH8, REXO1L1P, STOML1, NIM1K, ANKRD20A8P, SLC25A45, RP11-169L17.3, SLC27A1, ZNF527, PATE4, SLC24A4, TCEANC2, RP11-308D16.2, KIAA1328, UTS2B, ENPP6, MBD5, GSTO2, ALPK1, B4GALNT2, ZNF431, FCRL2, PCDH15, KPNA5
